# cell-cell fusion

Organism: Dictyostelium discoideum
Source: Gene Ontology annotations
Aspect: biological process
Evidence codes: IMP mutant phenotype

A cellular process in which two or more cells combine together, their plasma membrane fusing, producing a single cell. In some cases, nuclei fuse, producing a polyploid cell, while in other cases, nuclei remain separate, producing a syncytium.

Genes annotated directly (1):
- tmcC (HAT repeat-containing protein): involved in, IMP (part of sexual macrocyst formation) PMID:15817229

Identifier: GO:0140253
Synonyms: cell cell fusion; plasma membrane fusion
Parent terms: is a cellular process
